Organism: Homo sapiens
Source: miEAA, GO Annotations indirect mature

microRNAs (34):
hsa-miR-101-3p hsa-miR-143-3p hsa-miR-18a-3p hsa-miR-193b-3p hsa-miR-194-5p hsa-miR-200b-3p hsa-miR-200c-3p hsa-miR-2116-3p hsa-miR-2276-3p hsa-miR-29a-3p hsa-miR-29b-3p hsa-miR-29c-3p hsa-miR-29c-5p hsa-miR-328-5p hsa-miR-340-5p hsa-miR-3689d hsa-miR-369-5p hsa-miR-4528 hsa-miR-4708-3p hsa-miR-4722-3p hsa-miR-539-5p hsa-miR-6508-3p hsa-miR-660-3p hsa-miR-6727-3p hsa-miR-6729-3p
hsa-miR-6747-3p hsa-miR-6762-5p hsa-miR-6845-5p hsa-miR-6846-3p hsa-miR-6851-5p hsa-miR-6859-3p hsa-miR-6885-5p hsa-miR-6887-3p hsa-miR-7152-5p

microRNA set: DNA methylation on cytosine (GO:0032776)
